acd
Homo sapiens, Harmonizome dataset GeneRIF Biological Term Annotations

adrenocortical dysplasia homolog (mouse). This gene encodes a protein that is involved in telomere function. This protein is one of six core proteins in the telosome/shelterin telomeric complex, which functions to maintain telomere length and to protect telomere ends. Through its interaction with other components, this protein plays a key role in the assembly and stabilization of this complex, and it mediates the access of telomerase to the telomere. Multiple transcript variants encoding different isoforms have been found for this gene. This gene, which is also referred to as TPP1, is distinct from the unrelated TPP1 gene on chromosome 11, which encodes tripeptidyl-peptidase I. [provided by RefSeq, Jul 2008] (NCBI Entrez Gene Database, 65057)

Set type: biological term
Association: gene-biological term associations from literature-supported statements describing functions of genes
Measurement: association by literature curation

Genes (22):
- TINF2 (TERF1 interacting nuclear factor 2)
- IL2RA (interleukin 2 receptor subunit alpha)
- ACD (ACD shelterin complex subunit and telomerase recruitment factor)
- IL10 (interleukin 10)
- PPARGC1A (PPARG coactivator 1 alpha)
- CBFB (core-binding factor subunit beta)
- TRIM32 (tripartite motif containing 32)
- TNF (tumor necrosis factor)
- TGFBI (transforming growth factor beta induced)
- MYH11 (myosin heavy chain 11)
- IL6ST (interleukin 6 cytokine family signal transducer)
- PPARGC1B (PPARG coactivator 1 beta)
- GTF2E1 (general transcription factor IIE subunit 1)
- SOX9 (SRY-box transcription factor 9)
- IL6 (interleukin 6)
- EPO (erythropoietin)
- CD4 (CD4 molecule)
- TGFB1 (transforming growth factor beta 1)
- MYCN (MYCN proto-oncogene, bHLH transcription factor)
- SYNCRIP (synaptotagmin binding cytoplasmic RNA interacting protein)
- GTF2H4 (general transcription factor IIH subunit 4)
- TP53 (tumor protein p53)
